# Cowpox virus CPXV193 protein (gene: CPXV193 CDS)

Organism: Homo sapiens
Source: Enrichr library Virus-Host PPI P-HIPSTer 2020
Set type: human proteins that interact, or are predicted to interact, with a virus or viral protein
Resource: http://phipster.org/

Genes (194):
ZBTB49, KBTBD3, BCL6B, HLA-DMA, ZBTB4, MSN, KEAP1, KLHL6, ZBTB25, KBTBD8, ZBTB41, PKM, KCTD13, KCTD8, YWHAQ, KLHL32, GZF1, BTBD9, SPOP, IVNS1ABP, KLHDC2, ZBTB43, MYNN, BACH2, VARS1,
BTBD8, KBTBD11, KLHL12, ZBTB34, GAN, TRIM28, SRC, ZBTB3, DIAPH1, KLHL2, KLHL36, HDAC1, HIC1, VCAM1, SPOPL, NACC1, KLHL23, RHOBTB1, KLHL4, ZBTB2, BTBD18, ZBTB1, UBD, KLHL20, KLHL26,
CALM1, BTBD3, BTBD2, KLHDC3, ZBTB44, YWHAE, ZBTB45, SLX4, SQSTM1, ZBTB9, HSP90AB1, KLHL11, LCMT2, ZBTB35, ZBTB11, ZBTB18, TAP2, KLHL17, KCNC1, CD8A, SANBR, VHL, HCFC1, KLHL38, BCL6,
KLHL40, HSPA8, MKLN1, KLHDC1, APP, ZBTB7C, CSNK2A1, FBXO42, HSPA5, BTBD19, ITGA4, NPM1, CTNNB1, ZBTB14, TP53, KLHL33, KBTBD7, ZBTB40, ZBTB16, KLHL29, PFAS, KLHL10, SKP1, MDM2, DTX3,
KLHL15, HSPA4, ZBTB47, ATRNL1, EZR, UBC, ZBTB33, KLHDC4, KLHL13, LGALS3BP, KLHL24, YWHAB, ZBTB21, KLHL30, FASLG, BACH1, KLHL1, ZBTB48, BTBD16, SIRT1, KLHL42, RAD23B, YWHAH, RB1, ARHGEF4,
KLHL25, KLHL31, RABEPK, ZBTB42, KLHL8, ZBTB6, KLHL35, KLHL7, KLHDC10, ZBTB39, BTBD17, ZBTB24, KLHL34, HCFC2, KBTBD12, FN1, BAG3, ZBTB5, KLHDC8A, MEGF8, CDK2, ZBTB20, KBTBD2, KLHL5, KBTBD6,
GRB2, STAT1, HIC2, ZBTB22, KLHL41, BTBD1, PATZ1, ABTB1, BTBD7, ZBTB37, VHLL, KBTBD4, SUMO2, ZBTB38, ATM, BTBD6, STAT3, ZBTB17, SRPK2, KBTBD13, SFN, ZBTB7A, CCIN, KLHL9, YWHAZ,
ZBTB46, ENC1, SUMO1, KLHDC8B, ZBTB26, KLHL3, LZTR1, KLHL22, SMAD3, KLHL21, YWHAG, BRCA1, RBL1, SNCA, KLHL18, KLHL14, KLHL27, EP300, RBL2
